# 18794137-SuppTable1c

Organism: Homo sapiens
Source: Harmonizome dataset GeneSigDB Published Gene Signatures
Set type: PubMedID
Association: gene-PubMedID associations by PubMedID of publication reporting gene signature
Measurement: association by data aggregation

Genes (707):
ABCC3 ABHD17C ACAA1 ACACA ACAD8 ACADM ACBD3 ACER3 ACOX1 ACSL3 ACVR1C ACVR2A ADD3 ADGRF1 ADGRL2 ADRB1 AGAP1 AGFG2 AGTR1 AHR AIFM2 AK1 AK3 AKAP12 ALAS1
AMIGO1 AMPD3 ANKMY2 ANKS6 APOL6 APOO APPL2 ARFGAP3 ARFGEF2 ARFGEF3 ARHGAP26 ARHGAP27 ARHGAP44 ARHGAP5 ARPC5L ASAH1 ASIC1 ASPH ATG16L1 ATG4A ATP10B ATP1B1 ATP2C2 ATP6V0B ATP7B
ATP8B1 ATP8B4 ATPAF1 AUTS2 B3GNT3 B3GNT7 B4GALT4 B4GALT6 BAALC BACE2 BBS4 BCAS1 BCAT1 BDH1 BDKRB2 BDNF BEND7 BICDL2 BID BIN1 BMAL2 BPIFA1 BPIFB1 BRPF3 BTG1
BTG3 C1GALT1 C1orf116 C1QTNF3 C2orf72 C3 C3orf70 C4BPA CALML4 CAPN2 CAPN5 CAPS CASP7 CAST CAT CCDC160 CCDC186 CCDC68 CCN2 CCN3 CD164 CD46 CD55 CD63 CDADC1
CDC14B CDC42EP3 CDH26 CDS1 CEACAM1 CEACAM5 CEACAM6 CEBPB CENPV CFAP44 CFB CGN CHN2 CHUK CIB1 CIBAR1P1 CITED2 CLDN12 CLGN CLIC5 CLINT1 CLMN CLOCK CMPK1 CNDP2
CNOT11 COG6 COL2A1 COPZ2 CORO2A COX15 COX19 CP CPD CPEB4 CREB3L2 CRIM1 CRISP2 CRISP3 CRYBG3 CRYM CSRNP1 CTNNAL1 CTSL CTSLP8 CTSS CTSV CTTNBP2 CXADR CXCL17
CXCL8 CYB5A CYP1B1 CYP2C18 CYP3A5 CYSRT1 DAP DAZAP2 DBI DCBLD1 DESI2 DGLUCY DHCR24 DMXL2 DNAAF11 DOCK11 DOCK9 DPY19L2 DRAM1 DRAM2 DSCR8 DTWD1 DTX4 DUSP4 DUSP6
DYRK2 EAF2 ECHS1 EEF2KMT EEPD1 EFNA5 EHF EIF2AK3 EIF4EBP2 ELF5 ELL2 ELMO1 EML4 ENC1 ENSA ENTPD3 ENTPD4 EOGT EPAS1 EPB41L4B EPS8L2 ERCC1 ERCC3 ERLEC1 ERLIN1
ERMP1 ETAA1 ETFDH ETNK1 ETV6 EVI5 EYA2 F5 FAM107B FAM110C FAM114A1 FAM13A FAM171A1 FAM199X FAM217B FAM3C FBN2 FBXO32 FBXO6 FBXW2 FCGBP FDFT1 FER1L4 FGB FGD6
FRMD4B FRY FTH1 FUCA1 FUT3 FUT5 FUT6 FZD5 FZD8 GABBR2 GALE GALNT1 GALNT12 GALNT3 GALNT5 GALNT6 GALNT7 GAREM1 GBP3 GCC2 GDE1 GDF15 GFPT1 GK GK5
GLT8D1 GMDS GNA14 GNAS GNB5 GNE GNL3 GNS GOLGB1 GOLM1 GOLPH3 GOLPH3L GOLT1B GPAT3 GPC4 GPCPD1 GPR107 GPR143 GRAMD2B GRAMD4 GSAP GSTA1 GXYLT1 GYG2 H2AC19
H2BC10 H2BC4 HEBP2 HEY1 HIC2 HMGCR HMGCS2 HOXB2 HPS3 HS3ST1 HSBP1 IDH1 IDH2 IDI1 IFNGR1 IFNGR2 IFNLR1 IFT172 IFT20 IGF2BP2 IGFBP3 IKZF2 IL13RA1 IL1R1 IL20RA
ILDR1 INAVA INPP1 INPP5A INSIG1 ITM2C KAT2B KCNE4 KCNG3 KCNS3 KDELR2 KDM7A KIAA0232 KIAA1671 KLHDC7A KLHL2 KLHL7 KRT20 KRT23 KRTCAP2 LBR LCN2 LCOR LEPROTL1 LGR4
LIF LIMCH1 LIMD1 LIMK2 LINC02875 LIPA LMBRD1 LMTK2 LONRF3 LOX LPIN1 LPIN2 LRATD1 LRIG3 LRP11 LRPAP1 LRRC31 LRRC8B LRRK1 LY75 LYN LYSMD4 LYZ MACO1 MACROH2A1
MAL2 MALL MALT1 MANSC1 MAP1LC3B MAP1LC3B2 MAPK10 MARCHF3 MEAF6 MED23 MED8 MEIS1 MFSD1 MFSD11 MFSD6 MGAT5 MIA3 MIGA1 MIOS MIR570 MISP MOSPD1 MPC1 MSMO1 MTHFR
MTMR12 MTUS1 MUC1 MUC13 MUC20 MUC4 MUC5AC MXRA7 MYCN MYO5B MYO7A NAMPT NAMPTP1 NANOS1 NANS NARF NBL1 NCALD NCEH1 NECAP1 NEK6 NFU1 NIBAN1 NIPA1 NKX3-1
NME7 NOL4L NPC1 NR2C1 NR2F1 NR2F6 NR4A2 NRBF2 NSF NSUN7 NT5C1B-RDH14 NTN4 OAT OAZ3 OCIAD2 OLFM4 OR7E12P OR7E5P ORMDL1 OSBPL10 OSBPL2 OTUB2 PABIR1 PAG1 PAK1
PAK6 PAX9 PCDH8 PCGF5 PCSK6 PCTP PDE4D PDE5A PDE9A PDIA6 PDLIM5 PDPK1 PDXDC1 PELI2 PFKFB2 PGCKA1 PGM1 PGPEP1 PGRMC1 PHF20L1 PHTF2 PIAS2 PIGA PIK3AP1 PIK3R3
PIP5K1B PITPNA PITPNM3 PITX1 PLD1 PLEKHA7 PLEKHH2 PLEKHS1 PLIN5 PLPP5 POPDC3 POR PPARA PPARG PPFIBP2 PPL PPP1R3D PPP2R2A PRKAB1 PRKACB PRKCA PRKCH PRPF18 PRPSAP1 PRR15
PRRT3 PSG4 PSG6 PSPC1 PTGFRN PTK6 PTPN13 PTPN3 PTPRE PTPRH PTPRJ PTPRN2 PTPRZ1 QSOX1 RAB1A RAB22A RAB26 RAB27A RAB40B RAB4B RAB6B RAPH1 RASGEF1B RBKS RBPMS2
RCAN1 RDH10 RFFL RFK RGL1 RGP1 RGPD6 RGPD8 RGS17 RIMKLA RIN2 RIOX2 RMC1 RMDN3 RNF144A RNF145 RORA RPS6KA1 RRBP1 RTP4 RTTN RUNDC1 S100A6 S100A9 S100P
SACK1A SAR1A SAR1B SASH1 SAT1 SBF2 SCGB2A1 SCNN1A SCOC SCPEP1 SCYL3 SDCBP2 SEC11C SEC24A SEC62 SEC63 SECTM1 SELENBP1 SEPTIN6 SERPINB1 SGMS1 SGMS2 SGPP2 SH2D4A SH3BGRL2
SH3PXD2A SH3RF1 SIK2 SIRAL1 SIX2 SLC11A2 SLC12A2 SLC16A14 SLC16A3 SLC16A9 SLC25A16 SLC25A20 SLC25A27 SLC27A2 SLC2A12 SLC2A13 SLC31A1 SLC35A2 SLC35D2 SLC37A1 SLC44A1 SLC44A3 SLC44A5 SLC49A4 SLC4A11
SLC60A1 SLC67A2 SLCO2A1 SLCO4A1 SLK SLPI SMAD2 SMAP2 SMCO4 SMIM5 SNCAIP SNTB1 SNX11 SNX18 SNX7 SOAT1 SOS1 SPAG1 SPAG4 SPATA20 SPIRE2 SPRY1 SQLE SRD5A3 ST14
ST3GAL1 ST6GALNAC1 STAM2 STARD4 STEAP1 STEAP2 STEAP4 STIM2 STK17B STK24 STK39 STS STT3B SUSD1 SYNJ2 SYNRG SYT17 TACC2 TAFA5 TANK TAX1BP1 TBC1D2 TBC1D8 TBC1D9B TC2N
TCEA3 TCN1 TGFBRAP1 TGOLN2 TJP2 TM9SF3 TMBIM6 TMC5 TMCC1 TMED5 TMED7 TMEM123 TMEM163 TMEM165 TMEM245 TMEM263 TMEM41A TMEM44 TMEM45B TMEM59 TMF1 TMPRSS2 TMTC1 TMTC2 TNFAIP2
TNFRSF19 TNFSF15 TOM1 TOR1B TOX3 TPCN1 TPRG1L TPST1 TRAF4 TRAK1 TRAM1 TREX1 TRIM31 TRIP4 TRNP1 TSC22D1 TSHZ1 TSPAN1 TSPAN3 TSPAN5 TTC13 TTLL4 TTLL7 TVP23B TVP23C
UAP1 UBE2W UBR3 UGP2 UQCR10 UQCRQ USP6NL UXS1 VIPR1 VOPP1 VPS13C VPS54 WDFY1 WDR45B WDR7 WDR72 WFDC2 WIPI1 WSB2 XPNPEP1 YIPF1 YIPF5 YPEL5 ZFAND2A ZHX1
ZMPSTE24 ZMYND8 ZNF320 ZNF503 ZNF652 ZNF710 ZNF875

Study: PMID:18794137
Link: http://genesigdb.org/genesigdb/signaturedetail.jsp?signatureId=18794137-SuppTable1c
